Organism: Danio rerio
Source: FishEnrichr library GO Molecular Function 2018
Set type: genes annotated to a Gene Ontology molecular function

Genes (395):
si:dkey-66i24, bhlhe41, tfcp2, zgc:101130, zgc:173702, znf1184, purab, nr4a2a, LOC103911606, tbxta, hes4, LOC101884528, si:ch211-241e1, foxd3, si:ch211-210b2, zgc:175284, si:ch211-235i11, nfe2, LOC100536649, purba, LOC101884482, foxo3a, mybbp1a, znf1010, znf1066,
pou6f2, srfa, LOC100536587, znf1179, LOC100535113, znf45l, LOC100537032, LOC572670, sall1a, LOC100537400, LOC100150619, si:dkeyp-35e5, hey1, znf1168, mbd3b, rpa2, LOC108181150, LOC100537377, heyl, acd, tfcp2l1, nr0b1, gb:am422109, LOC100329723, zgc:162972,
LOC100332458, her8a, wu:fe17e08, si:ch211-166g5, LOC100330167, LOC100536030, gata1a, si:ch211-212k18, znf1061, znf1178, si:dkey-18a10, hnrnpaba, nr1d1, zgc:163077, LOC100149352, zgc:173705, sltm, prdm14, ahr2, LOC557537, tp53, LOC101883087, LOC101883642, LOC101884037, bcl11ab,
si:dkey-256i11, sall1b, zgc:162958, etv4, si:dkey-30f3, sox21b, vax2, hes6, safb, yy1a, hes2, camta1b, LOC100538333, zgc:153116, znf1070, LOC569391, nr6a1a, zgc:174704, si:dkeyp-68b7, egr1, ubp1, znf1040, spi1b, LOC100535286, prdm5,
znf1068, mbd2, znf1005, LOC100534908, zgc:193790, her8, rpa1, zgc:113295, her12, klf1, zgc:174263, zgc:174314, prdm2b, ptf1a, LOC100537584, terf1, znf1069, tbx1, znf407, LOC103909914, dmrt3a, prdm4, si:dkeyp-53d3, zgc:194336, znf1046,
otx5, hoxb1b, si:ch73-109d9, snapc1b, her7, kdm6bb, thap1, znf1053, znf1001, si:dkey-237m9, znf1162, LOC100536312, purg, LOC108184006, zgc:173714, foxo1b, zgc:113209, prdm12b, si:ch73-138e16, LOC100535385, si:ch73-221f6, znf1144, foxo4, taf1, rbpja,
si:ch73-299h12, znf569l, znf1078, gb:ai877918, zgc:174315, zgc:171673, zgc:110821, zgc:113294, LOC100329258, cdx1b, znf989, zbtb16b, si:ch211-223a21, prdm11, puraa, foxo3b, LOC101884850, zgc:172128, tead1a, lef1, znf1147, bhlhe40, nanog, nr4a2b, zgc:112998,
znf1161, rbpjb, gfi1b, tead3a, LOC100333012, kdm6al, smad3a, lrwd1, si:ch73-144d13, vsx2, foxh1, gli2a, tfap2b, znf1159, LOC100537431, znf1059, tead1b, zgc:174653, zgc:136308, insm1a, si:ch211-226o13, si:dkey-261j4, tead3b, prdm1c, LOC101885996,
helt, znf1154, LOC100001832, znf1073, prdm1a, rad21a, LOC100537891, znf982, LOC100333031, znf1160, sall3a, her11, nr4a1, si:ch211-110e21, mafaa, drl, pax6a, zgc:113348, grhl2b, LOC101883936, LOC100332070, rag2, znf1079, foxa2, zgc:113119,
tsn, LOC100148620, zgc:171727, hsf2, si:zfos-44a5, ascl1a, pax9, srfb, grhl1, si:dkeyp-2e4, si:dkey-226l10, tcf7l1a, telo2, dazl, znf1153, si:ch73-40a17, ctc1, etv5b, meis3, si:ch211-212k5, myrf, phf19, cebp1, zgc:171901, mecp2,
rbpjl, camta1a, tcf7l1b, zgc:113343, znf711, LOC101883230, foxo6a, rreb1b, tcf3a, prdm1b, tal1, znf971, prdm13, hsf5, LOC100536609, sox2, rag1, LOC101887036, tbx5a, znf16l, sall3b, si:dkey-210j14, pax2a, camta2, mtf2,
smg6, hey2, si:dkey-262g12, foxo6b, LOC101882607, mxtx2, znf1173, si:ch211-222k6, satb2, si:ch1073-127d16, sall2, pknox1, LOC100534765, zgc:171551, si:ch73-367f21, si:dkey-77f5, mafbb, satb1a, hnrnpabb, dlx3b, prdm2a, meox1, LOC100001242, runx1, hnrnpd,
znf1043, si:dkey-253d23, zgc:165515, LOC101885450, upf3a, LOC103911588, znf1181, znf296, foxn4, LOC100537572, LOC571757, znf1064, rreb1a, snapc1a, hes1, LOC100330321, yy1b, xrcc6, znf1041, znf1187, smg5, nr6a1b, arnt, pou5f3, bcl11aa,
smad2, hsf4, znf1177, znf1008, si:ch1073-224n8, LOC100534892, LOC100536348, hhex, pou4f3, grhl3, batf, zgc:173624, foxo1a, si:ch211-162i8, her13, mbd1b, foxb1a, foxj1a, si:rp71-1h20, znf1077, zgc:174696, sall4, si:dkey-240n22, znf1072, zgc:174310,
LOC101882721, nfyc, xrcc5, znf1002, zgc:162948, zbtb4, hsf1, zgc:173577, LOC100334756, si:dkeyp-104f11, purbb, znf1169, si:ch211-161m3, LOC100332787, tcf7, sox21a, LOC101885678, LOC108183429, si:ch211-69l10, phf1, znf1157, zgc:173726, zgc:162962, si:dkey-15h8, grhl2a,
si:ch211-89o9, smad4a, mbd3a, zgpat, tsnax, hoxb1a, kdm6a, LOC101886047, smg7, hnrnpdl, zgc:162936, tcf7l2, her15, kdm6ba, si:ch211-276c2, LOC108183430, bcl11ba, tert, bcl11bb, nr4a3

Gene set: sequence-specific DNA binding (GO:0043565)
